# peripheral T cell tolerance induction

Organism: Bos taurus
Source: Gene Ontology annotations
Aspect: biological process
Evidence codes: IBA biological aspect of ancestor; IEA electronic annotation

Tolerance induction of T cells in the periphery, in this case, any location in the body other than the thymus.

Genes annotated directly (1):
- AIRE (autoimmune regulator): involved in, IBA; IEA

Identifier: GO:0002458
Synonyms: peripheral T lymphocyte tolerance induction; peripheral T-cell tolerance induction; peripheral T-lymphocyte tolerance induction
Parent terms: is a T cell mediated immunity; is a peripheral tolerance induction; is a T cell tolerance induction
